Organism: Saccharomyces cerevisiae
Source: YeastEnrichr library GO Biological Process 2018
Set type: genes annotated to a Gene Ontology biological process

Genes (34):
- PKC1 (protein kinase C)
- RTS1 (protein phosphatase 2A regulatory subunit RTS1)
- GIC1 (Gic1p)
- CDC42 (Rho family GTPase CDC42)
- GIC2 (Gic2p)
- CDC24 (Rho family guanine nucleotide exchange factor CDC24)
- BUD4 (Bud4p)
- BNI5 (Bni5p)
- SPR3 (septin SPR3)
- RGA1 (GTPase-activating protein RGA1)
- BEM3 (GTPase-activating protein BEM3)
- CDC12 (septin CDC12)
- RHO1 (Rho family GTPase RHO1)
- ASR1 (ubiquitin-protein ligase ASR1)
- SHS1 (septin SHS1)
- ELM1 (serine/threonine protein kinase ELM1)
- CBF2 (Cbf2p)
- DMA1 (ubiquitin-conjugating protein DMA1)
- VHS2 (Vhs2p)
- RGA2 (GTPase-activating protein RGA2)
- CEP3 (Cep3p)
- GIN4 (protein kinase GIN4)
- KCC4 (serine/threonine protein kinase)
- CDC11 (septin CDC11)
- SKP1 (SCF ubiquitin ligase subunit SKP1)
- SPR28 (septin SPR28)
- CLA4 (serine/threonine protein kinase CLA4)
- DMA2 (ubiquitin-conjugating protein DMA2)
- PCL1 (Pcl1p)
- CDC10 (septin CDC10)
- CDC3 (septin CDC3)
- PCL2 (cyclin PCL2)
- ICE2 (Ice2p)
- CTF13 (Ctf13p)

Gene set: septin ring organization (GO:0031106)
